# Horsepox virus HSPV194 (ankyrin repeats)

Organism: Homo sapiens
Source: Enrichr library Virus-Host PPI P-HIPSTer 2020
Set type: human proteins that interact, or are predicted to interact, with a virus or viral protein
Resource: http://phipster.org/

Genes (348):
NOTCH3, RBBP6, RAI14, EHMT1, RBPJ, ERBB3, NOTCH1, ANKRD20A8P, ABTB2, AGAP3, ANKRD52, DZANK1, TONSL, BANK1, MTPN, ANKLE1, AKT3, ANKRD33, UBC, MIB1, CDKN2C, NOTCH2, KANK1, CLPB, PCGF6,
ANKRD36B, ASZ1, HSPA5, Q5SRD3, NFKBIZ, ANKDD1B, ANKRD27, MYO16, GLS2, ANKRD23, ANKHD1, ANKRD9, NRARP, ASB13, RNASEL, ANKEF1, YWHAZ, YWHAE, ANKRD30A, KANK4, ASB11, A8MQB9, PHKG2, POTEB, MAPK3,
CDK20, ANKS1B, STAT1, ANKRD20A1, PRKCI, NFKBIE, NLK, TRPV2, NFKBIA, ANKLE2, CDKL1, MAPK8, TAP2, TUBB4A, PSMD4, ASAP1, WTIP, ANKRD37, ANKRD39, CASP5, ACBD6, SQSTM1, ERBB2, KANK2, PSMC1,
GABPB2, PPP1CA, DGKZ, PLK1, INVS, AGAP4, ANKK1, AGAP5, ANKRD20A3P, ANKRD1, CDKL3, TUBB2B, ANKRD44, ANKFY1, TRPV5, ANKZF1, RPS3, CASP8, BRCA1, MAPK4, ANKRD11, FEM1B, ANKFN1, OSTF1, ISL1,
GRK5, MAPK14, SOWAHD, ANKRD26, ANKRD53, SHANK1, TANC1, TRPC5, NFKBID, ASB3, NFKBIB, PLK2, EZR, TUBB4B, CASP4, ASB2, ACAP1, ERBB4, ANKS6, ASB10, TANC2, AURKA, ANKDD1A, POTEM, ANKRD46,
Q5T2P9, ANKRD34C, ANKRD19P, PRKACA, ANKRD18B, CAMTA2, ANKRD7, ANKRD12, CLIP3, ANKRD13B, GSK3B, SRC, KANK3, ANKAR, CDK11A, IKBKB, ILK, ANKRD29, CDKN2B, LIMS2, CDK4, ANKRD31, CDKN2D, EP300, RELA,
ANKRD30BL, ANKRD13C, HSPA8, TUBB8, TRIM28, PPP1R12A, GABPB1, AGAP1, ASB15, ANKRD20A5P, ANKRD24, PLA2G6, ANKRD2, PPP1CC, NFKB1, ANKIB1, CASKIN1, PRKCD, PRKY, RAB23, SOWAHC, KIDINS220, POTEE, EGFR, PPP1R16B,
TNKS, ANKRD17, ASB12, DAPK1, ANK1, CLIP4, FEM1A, PPP1R27, AKT1, ANKRD36C, APP, ANKRD30B, ASB9, ANKRD6, ANK2, ANKRA2, MINK1, TP53, TUBB2A, DGKI, ANKRD36, UBD, ANKRD20A2P, PAK3, TRANK1,
MAP3K4, ANKRD49, ANKRD13A, ZDHHC17, ANK3, PRICKLE2, YWHAG, STAT3, ATM, MAPK7, ANKRD42, GIT2, BCORL1, ANKRD62, ABTB3, ACAP2, MAST1, A8MYG8, POTEB2, PPP1R13B, POTEA, ASB8, ELK3, ASB4, ESPNL,
MIB2, EHMT2, HACE1, ANKRD34A, CDK11B, ESPN, ASPG, ANKRD34B, ASB18, MAPK1, ZDHHC13, PPP1R16A, POTEJ, TUBB, CDK6, OSBPL1A, PDPK2P, PPP1R12C, TUBA1A, ANKRD33B, GRB2, IBTK, ASB5, POTEC, ANKRD40,
ASB1, STK24, POTED, CASP10, YWHAB, NOTCH4, RIPK4, USH1G, CASP9, ANKRD26P1, NFKB2, TUBA1B, NUDT12, SHANK3, ANKRD16, ANKRD63, LRRK1, PRKAA1, AGAP7P, ASB14, ANKS3, TNNI3K, MELK, FEM1C, POTEH,
ANKS4B, ASB6, GPANK1, PSMD10, UACA, PPP1R12B, ABTB1, ANKS1A, POTEI, TUBA3C, TRPA1, CASP7, ANKRD10, YWHAH, ANKRD55, PRICKLE1, GLS, ANKRD20A4P, AGAP11, HIPK4, PRKCQ, AGAP2, TRPC4, ANKRD61, TNKS2,
TRPC6, ACAP3, ANKRD60, FN1, POTEF, CSNK2A1, ANKRD18A, STK25, BARD1, PRKCA, PAK1, ANKRD65, ANKRD22, HECTD1, POTEG, ASB16, GABPA, TEX14, CSNK1A1, SLF1, GRK1, CDKN2A, CASKIN2, TUBB6, ANKMY2,
TUBA1C, ANKRD54, RAG1, ANKRD35, CDK1, ASB7, CDK2, NEK3, FANK1, CASP3, ANKMY1, CASP2, ESR1, CAMTA1, SOWAHB, ANKRD66, BCOR, HSPA4, ANKRD28, YWHAQ, CTTNBP2, ANKRD50, TRPC1
